Organism: Homo sapiens
Source: Human Protein Atlas

Genes (74):
- RTP1 (receptor transporter protein 1)
- IAH1 (isoamyl acetate hydrolyzing esterase 1 (putative))
- ALOXE3 (arachidonate epidermal lipoxygenase 3)
- MON1A (MON1 vesicular trafficking associated A)
- PNLDC1 (PARN like ribonuclease domain containing exonuclease 1)
- REC114 (REC114 meiotic recombination protein)
- ERMARD (ER membrane associated RNA degradation)
- ZAR1 (zygote arrest 1)
- SOHLH2 (spermatogenesis and oogenesis specific basic helix-loop-helix 2)
- LHX8 (LIM homeobox 8)
- KHDC3L (KH domain containing 3 like, subcortical maternal complex member)
- ATP5MF-PTCD1 (ATP5MF-PTCD1 readthrough)
- TTC9C (tetratricopeptide repeat domain 9C)
- CHRNA5 (cholinergic receptor nicotinic alpha 5 subunit)
- NLRP13 (NLR family pyrin domain containing 13)
- PCGF1 (polycomb group ring finger 1)
- SYSRN (systirin, meiotic sister chromatid cohesion factor)
- TUBB8B (tubulin beta 8B)
- LDHAL6A (lactate dehydrogenase A like 6A)
- ZP4 (zona pellucida glycoprotein 4)
- PDCD5 (programmed cell death 5)
- PADI6 (peptidyl arginine deiminase 6)
- OR8G3 (olfactory receptor family 8 subfamily G member 3 (gene/pseudogene))
- NPAS1 (neuronal PAS domain protein 1)
- FBXW12 (F-box and WD repeat domain containing 12)
- GDF9 (growth differentiation factor 9)
- BCL2L10 (BCL2 like 10)
- ERCC2 (ERCC excision repair 2, TFIIH core complex helicase subunit)
- ZP3 (zona pellucida glycoprotein 3)
- NLRP5 (NLR family pyrin domain containing 5)
- GINS2 (GINS complex subunit 2)
- KPNA7 (karyopherin subunit alpha 7)
- FLYWCH2 (FLYWCH family member 2)
- SLC38A8 (solute carrier family 38 member 8)
- THYN1 (thymocyte nuclear protein 1)
- OR51B5 (olfactory receptor family 51 subfamily B member 5)
- SAXO3 (stabilizer of axonemal microtubules 3)
- IZUMO1R (IZUMO1 receptor, JUNO)
- OR51M1 (olfactory receptor family 51 subfamily M member 1)
- UPF3B (UPF3B regulator of nonsense mediated mRNA decay)
- PDCD2L (programmed cell death 2 like)
- PAIP1 (poly(A) binding protein interacting protein 1)
- DPPA3 (developmental pluripotency associated 3)
- TLE7 (TLE family member 7)
- OR1E1 (olfactory receptor family 1 subfamily E member 1)
- DPPA5 (developmental pluripotency associated 5)
- TLE6 (TLE family member 6, subcortical maternal complex member)
- RBMX2 (RNA binding motif protein X-linked 2)
- OR7E24 (olfactory receptor family 7 subfamily E member 24)
- ACTL8 (actin like 8)
- B3GNT4 (UDP-GlcNAc:betaGal beta-1,3-N-acetylglucosaminyltransferase 4)
- FIGLA (folliculogenesis specific bHLH transcription factor)
- CNRIP1 (cannabinoid receptor interacting protein 1)
- TBC1D17 (TBC1 domain family member 17)
- TBPL2 (TATA-box binding protein like 2)
- C6orf52 (chromosome 6 open reading frame 52)
- MTFR2 (mitochondrial fission regulator 2)
- FOXR1 (forkhead box R1)
- STAG3 (STAG3 cohesin complex component)
- COPS7B (COP9 signalosome subunit 7B)
- IGHE (immunoglobulin heavy constant epsilon)
- ZAR1L (zygote arrest 1 like)
- ESCO2 (establishment of sister chromatid cohesion N-acetyltransferase 2)
- OOSP2 (oocyte secreted protein 2)
- ZNF695 (zinc finger protein 695)
- UCMA (upper zone of growth plate and cartilage matrix associated)
- PABPN1L (PABPN1 like, cytoplasmic)
- GFY (golgi associated olfactory signaling regulator)
- BNIP1 (BCL2 interacting protein 1)
- TRIM77 (tripartite motif containing 77)
- SHD (Src homology 2 domain containing transforming protein D)
- TUBB8 (tubulin beta 8 class VIII)
- OOSP4B (oocyte secreted protein family member 4B)
- PRDM13 (PR/SET domain 13)

Gene class: Single cell expression cluster 41: Oocytes - Oogenesis
